Organism: Mus musculus
Source: Gene Ontology annotations
Aspect: molecular function
Evidence codes: IBA biological aspect of ancestor; IEA electronic annotation; ISO sequence orthology; ISS sequence or structural similarity

Genes annotated directly (1):
- Mrpl58 (mitochondrial ribosomal protein L58): enables, ISS; IBA; IEA; ISO

GO term: translation release factor activity, codon nonspecific
A translation release factor that is not specific to particular codons; binds to guanine nucleotides.
Identifier: GO:0016150
Parent terms: is a translation release factor activity
